GO term: regulation of vascular endothelial growth factor receptor signaling pathway
Species: Canis lupus familiaris
Database: Gene Ontology annotations
Description: Any process that modulates the frequency, rate or extent of vascular endothelial growth factor receptor signaling pathway activity.
Identifier: GO:0030947
Synonyms: regulation of vascular endothelial growth factor receptor signalling pathway; regulation of VEGF receptor signaling pathway; regulation of VEGF receptor signalling pathway
Parent terms: is a regulation of signal transduction; is a regulation of cellular response to growth factor stimulus
Regulates: regulates vascular endothelial growth factor receptor signaling pathway
Child terms with annotated genes: negative regulation of vascular endothelial growth factor receptor signaling pathway (8); positive regulation of vascular endothelial growth factor receptor signaling pathway (4)
Aspect: biological process
Evidence codes: IBA biological aspect of ancestor; IEA electronic annotation

Genes annotated directly (3):
- NRP1 (neuropilin 1): involved in, IEA
- TMEM204 (transmembrane protein 204): involved in, IEA
- HIF1AN (hypoxia inducible factor 1 subunit alpha inhibitor): involved in, IBA

Further genes annotated to more specific terms (12):
CADM4 DAB2IP EMILIN1 GRB10 HGS MMRN1 MMRN2 MT-III NEDD4 PRKCB PRKD2 PTPN1
